Organism: Mus musculus
Source: Enrichr library MGI Mammalian Phenotype 2017
Set type: genes associated with a phenotype

Genes (17):
- Agtpbp1 (ATP/GTP binding protein 1)
- Atxn7 (ataxin 7)
- Bsn (bassoon)
- Cabp4 (calcium binding protein 4)
- Ccdc66 (coiled-coil domain containing 66)
- Cngb1 (cyclic nucleotide gated channel beta 1)
- Egflam (EGF-like, fibronectin type III and laminin G domains)
- Erc2 (ELKS/RAB6-interacting/CAST family member 2)
- Gja10 (gap junction protein, alpha 10)
- Gnb3 (guanine nucleotide binding protein (G protein), beta 3)
- Grk1 (G protein-coupled receptor kinase 1)
- Myo7a (myosin VIIA)
- Pde6b (phosphodiesterase 6B, cGMP, rod receptor, beta polypeptide)
- Pde6d (phosphodiesterase 6D, cGMP-specific, rod, delta)
- Prom1 (prominin 1)
- Spata7 (spermatogenesis associated 7)
- Tlr4 (toll-like receptor 4)

Gene set: MP:0001005 abnormal retinal rod cell morphology
